Brompheniramine H1-Antihistamine Action
Mus musculus, PathWhiz, Enrichment Map gene sets

Identifier: PW058500
Note: members projected from human orthologs

Genes (8):
Gnaq, Gnb1, Gng2, Hrh1, Itpr1, Nfkb1, Plcb1, Prkcb
